Organism: Sus scrofa
Source: Gene Ontology annotations
Aspect: molecular function
Evidence codes: IEA electronic annotation

Genes annotated directly (1):
- IFNB1 (interferon beta 1): enables, IEA

GO term: chloramphenicol O-acetyltransferase activity
Catalysis of the reaction: chloramphenicol + acetyl-CoA = chloramphenicol 3-acetate + CoA.
Identifier: GO:0008811
Parent terms: is a O-acetyltransferase activity
